# CUGGAAA

Organism: Homo sapiens
Source: miEAA, miRBase Seed family mature

microRNAs (1):
- hsa-miR-875-3p
